Gene list: MP_IMPAIRED_BLOOD_COAGULATION
Species: Mus musculus
Database: MSigDB 2026.2.Mm, Mammalian Phenotype Ontology
Description: impaired ability of the blood to clot
Exact source: MP:0020215

Members (7):
Etv6 F2 F8 Fga Runx1 Unc13d Vwf
